GO term: cellular response to cisplatin
Species: Bos taurus
Database: Gene Ontology annotations
Description: Any process that results in a change in state or activity of a cell (in terms of movement, secretion, enzyme production, gene expression, etc.) as a result of a cisplatin stimulus.
Identifier: GO:0072719
Parent terms: is a cellular response to chemical stimulus; is a response to cisplatin
Aspect: biological process
Evidence codes: IEA electronic annotation

Genes annotated directly (1):
- TIMELESS (timeless circadian regulator): involved in, IEA
